# RP11-644A8.1

Organism: Homo sapiens
Source: miEAA, NPInter precursor

microRNAs (2):
- hsa-mir-148b
- hsa-mir-107
